Gene list: TSC22D2 human tf ARCHS4 coexpression
Species: Homo sapiens
Database: Enrichr library ARCHS4 TFs Coexp
Set type: genes whose expression correlates most with the named gene across public RNA-seq samples
Resource: http://amp.pharm.mssm.edu/archs4

Genes (299):
AEBP2, TRAPPC2, IQCF3, BROX, INSR, ETNK1, RPS4XP5, ASB3, ZNF442, ZNF486, TRA2A, ZNF562, TRIM26, LRRC1, TMEM209, EXOSC6, WEE1, RP5-1000K24.2, EIF4E, PON2, RAB33B, DDIT3, C6orf62, RANBP17, LCLAT1,
RP11-310H4.6, CHRM5, EIF1AD, EDN1, ZFX, C2CD4B, EEA1, ASAP1, INTU, CA5B, NXNL2, PPIL4, HNRNPMP1, TMEM263, SLC30A7, NAV3, INTS6, PAN3, OSER1, SAMD8, AMD1P4, GPR22, ZBTB43, ASB4, ITGB8,
PCBD2, MARCHF6, MGP, NECTIN4, CASC3, PIK3C2G, REEP3, TLK1, ASPA, SRSF3, INSL6, BCL10, HAPSTR1, SRSF6, RUFY2, RP11-551L14.4, LRRC74B, GCNT1P3, CTD-2060C23.1, DPYSL2, SMAD2, PAICSP1, SENP5, PLEKHA5, NUDT3,
UGGT2, NPHP3, ZNF528, RP11-44F14.1, C2orf92, RP11-533K9.3, XRRA1, MSL1, RP11-646I6.3, DELEC1, OTUD3, DDAH1, TMED4, RBMS3, RAD52, SLC39A11, LLPH, MIEN1, SMG1P4, SNTB2, LCOR, SEC22B, ZNF736, KLHL28, CHP1,
ZNF774, PER2, AP006285.2, AL365202.1, UBE4A, PRELID3B, PAFAH1B2, AC002429.5, MGAT4EP, ZNF451, TMEM213, CSNK1A1, RGPD5, CAPZA1, PABPC1P11, DNAJB4, TOR1AIP2, GTF2IP7, UBA6, IFRD1, VDAC1P13, ZNF252P, CSNK1G1, RAP2B, RP11-329J18.4,
PGGT1B, RP11-386I23.1, CALM2, PPP1CB, RP11-749H20.3, NHSL1, RGPD6, RP1-217P22.2, STRN3, TMEM41B, NAALADL2, OR7D2, RP11-793H13.12, ADNP, BLOC1S3, NF1, DCUN1D1, TMEM161BP1, GGNBP1, SLC22A25, THRAP3, CASP2, TFAP2C, UBE2B, AP006285.1,
EAF1, ZNF568, CNOT9, PDS5B, RP11-453N18.1, MARCKS, TUFT1, TIAL1, SRARP, EYA3, UGCG, KCNV1, MTCO1P19, KMT2C, TRPS1, ARIH1, RIN2, OPN1SW, MIDEAS, RP11-484L7.2, SPATA6L, CDC42BPA, TBL1XR1, RP11-428G5.7, SAT1,
RP1-179N16.3, IAH1, REV3L, BRAFP1, R3HDM2, ULBP1, BAG4, LGSN, HTRA4, RICTOR, WTAP, PGM3, MRPL45, FAM76A, CTD-2554C21.2, SYCP2, TSPYL1, RP11-462B18.3, INO80D, HNRNPH1, NDUFS5P1, PSMB3, SCOC, CFAP69, AC024560.3,
SRPRB, THUMPD1, TRAPPC3L, KLF8, RP11-455G16.1, TMEM33, AP002962.1, FNIP1, RP11-307A17.2, CACUL1, ATP6V1G1P7, CWC25, GPATCH2, ARID5B, NPAP1, PHC3, XX-CR54.1, MDM4, PTCHD1, C1orf56, SLC30A2, DUSP10, ZNF518B, RP11-437B10.1, CLOCK,
MORF4L1, NUDT19, RP11-490K7.4, PPP1R14C, CEP15, CARMIL1, ARID1B, RO60, RAB21, C1GALT1P1, CTTN, DHFR2, ANP32E, MAPK1IP1L, RAB22A, ERO1A, RP11-203I2.2, DAAM1, PARD6B, RP11-611O2.3, CASK, DNAJC16, EIF4EP1, UBE2W, CNOT4,
FRS2, LECT2, OCLN, MIER1, RPS5P2, ASB18, DNAJC3, GSTO2, THAP5, CAMK2D, LLPHP2, PHACTR2, AGO3, LYSMD1, YWHAZ, SLC35F5, ACKR2, TM4SF18, RP11-568K15.1, CEP95, TBC1D24, PTEN, ZNF91, EFNA1, MKLN1,
RP11-687F6.4, RRP15, SOX4, SLX4IP, OTUD6A, SKP1, ZPBP2, ARF6, LSM12, ZNF969P, DYNAP, IBA57, CYP46A1, RP11-141C7.2, SAR1A, SRGAP2B, FAM171B, SRGAP2C, PTBP2, LHFPL5, EFCAB5, GAN, LDHAL6CP, AC007000.10
